Organism: Mus musculus
Source: miEAA, NPInter mature

microRNAs (19):
mmu-miR-876-5p, mmu-miR-192-5p, mmu-miR-18a-5p, mmu-miR-329-3p, mmu-miR-6389, mmu-miR-376b-3p, mmu-miR-19b-3p, mmu-miR-215-5p, mmu-miR-362-5p, mmu-miR-200c-3p, mmu-miR-7b-5p, mmu-miR-493-3p, mmu-miR-18b-5p, mmu-miR-7a-5p, mmu-miR-134-5p, mmu-miR-340-5p, mmu-miR-429-3p, mmu-miR-6382, mmu-miR-19a-3p

microRNA set: NONMMUG005021
